Organism: Mus musculus
Source: miEAA, miRWalk GO mature

microRNAs (5):
mmu-miR-541-5p, mmu-miR-15a-5p, mmu-miR-24-3p, mmu-miR-136-5p, mmu-miR-124-3p

microRNA set: GO0050913 sensory perception of bitter taste
